mitochondrion
Homo sapiens, Harmonizome dataset COMPARTMENTS Curated Protein Localization Evidence Scores

A semiautonomous, self replicating organelle that occurs in varying numbers, shapes, and sizes in the cytoplasm of virtually all eukaryotic cells. It is notably the site of tissue respiration. (Gene Ontology, GO_0005739)

Set type: cellular component
Association: protein-cellular component associations by integrating evidence from manual literature curation
Measurement: association by literature curation

Genes (1535):
OPA1, ABAT, OPA3, ABCE1, TIMM44, C19orf12, PDK3, PDK2, PDK4, ATP5F1C, ETHE1, SUGCT, MCL1, ACSS1, AGXT, BOK, HAGH, ATP7B, XRCC3, ELAC2, MCCC1, ACACB, BCL2, SPATA18, WWOX,
DAOA, SPART, COX5A, COX5B, SLC35F6, SUPV3L1, FECH, GLDC, PC, SLC25A31, SLC25A32, CHPF, PDHA2, PDHA1, MRPS17, CKMT2, RGS2, MLYCD, MRPS9, MRPS6, MRPS5, CKMT1A, CKMT1B, BCL2L11, BCL2L13,
ALDH1B1, BLOC1S1, NADK2, FANCG, CA5B, CA5A, HSPD1, TYMS, UBA1, MARS2, CHCHD6, CHCHD4, PLD6, ACSBG2, AMT, ARL2, TRAK1, ALDH5A1, TEFM, MAOB, MAOA, C1QBP, ABCB7, ABCB6, PMAIP1,
HK2, HK1, MSRA, PDHX, PDHB, GDAP1, FAHD1, KLK6, CYP27A1, CYP24A1, DYNLL1, TTC19, LRRK2, MRPL11, MRPL12, MRPL13, MRPL18, RAB40AL, RMDN3, CHKB, GFER, ALKBH7, ALKBH1, SOD2, SOD1,
MAPK3, MAPK1, HSCB, COX6C, OGT, COQ4, VHL, COX6A1, COX6A2, HSD17B8, SARM1, ACADSB, MRPS16, MRPS15, MRPS14, MRPS12, MRPS10, PRIMPOL, CASP8AP2, OXA1L, BCL2L1, ARG2, PTRH2, MTIF2, FXN,
ARL2BP, PINK1, RPS6KB1, MTPAP, HMGCS2, DELE1, FEN1, MIEF1, MIEF2, MCAT, TWNK, CCAR2, MRPS18A, MRPS18B, MRPS18C, DNAJC19, FIS1, RHOT1, RHOT2, HSPA1B, HSPA1A, DHFR2, MTHFD2, RAD51C, DNA2,
GLRX2, SYNE1, SYNE2, OTC, STK11, CMC2, TFB2M, MGME1, ACSF3, CLIC4, NSUN4, RSAD2, ABCG1, ABCG2, OGDH, ATP5F1A, ENDOG, BDH1, FLVCR1, MRPL39, TP53AIP1, ALDH18A1, PYCARD, ALAS1, ALAS2,
MRPL43, MRPL42, MRPL47, MRPL46, MRPL44, MRPL49, MRPL48, NGB, G0S2, ACADVL, MRPS28, MRPS26, MRPS27, MRPS24, MRPS25, MRPS22, MRPS23, MRPS21, JMJD7, NFS1, ATP5PF, ATP5ME, ATP5PD, ATP5PO, ME3,
ME2, ATP5F1B, ATP5F1E, ATP5F1D, CLPX, CLPP, ACAA2, PLA2G4B, NDUFA11, NDUFA12, NDUFA13, DIABLO, KARS1, ATP5IF1, MGST1, MPV17, ACSM1, KANK2, CANX, MTRFR, MAPK12, FUNDC1, MECR, AK2, BCKDK,
DISC1, OMA1, MTG2, MTG1, PARG, ACAD10, ACAD11, ALDH6A1, TST, ATP5MF, STARD13, MMP2, USP30, SHMT2, PIN4, MSTO1, TFAM, UBIAD1, ERAL1, MMUT, DUT, ALDH2, UQCR11, BNIP3L, MYG1,
REEP1, MAPK8IP1, LONP1, FHIT, NDUFAF5, NDUFAF4, NDUFAF7, NDUFAF6, NDUFAF1, NDUFAF3, TIMM50, MAVS, TK2, MFN2, UQCRQ, UQCRH, UQCRB, THEM5, THEM4, SDHA, SDHC, SDHB, SDHD, RTL10, TOMM5,
GRSF1, CBR4, CPT2, CPOX, COX14, AMACR, GATM, GATB, GATC, PRELID1, LETM1, WARS2, TMEM8B, PSEN1, SLC25A22, SLC25A21, SLC25A26, SLC25A27, SLC25A24, GPD2, MICU2, MICU1, MSRB3, HAX1, SLIT3,
DBT, PRDX5, PRDX3, IFI27, ACADS, ACADL, ACADM, SORD, TRAF3, RUMY1, HSPE1, GK, DHTKD1, DHRS2, HRK, ECHS1, TP53, FBXL4, PITRM1, TOMM20, IDH3B, TXNDC12, GADD45GIP1, BLOC1S2, AARS2,
DHX30, ATAD3A, NDUFB9, NDUFB8, NDUFB7, NDUFB6, NDUFB5, NDUFB4, NDUFB3, NDUFB2, NDUFB1, STAP1, PHB1, SLC22A4, RAD51, YME1L1, MAP2K2, MAP2K1, ATP5MC3, ATP5MC2, CYP27B1, ATG4D, DNAJA3, MRPL27, MRPL20,
MRPL23, MRPL28, LGALS3, TRNT1, POLRMT, GRPEL1, QRSL1, BCAT2, NFU1, ACAT1, TSFM, STOML2, PTCD2, PTCD3, PTCD1, NMNAT3, COQ7, COQ3, SMDT1, RNF5, XPNPEP3, NAPG, CFAP91, KYNU, NDUFV2,
IVD, PFDN2, PFDN4, MCU, ROMO1, ISCU, OXCT1, OXCT2, COX18, COX10, COX15, ETFA, ETFB, CHCHD1, PNKD, TMEM70, MGARP, PRODH, ATF2, SLC25A20, LIPT1, NDUFA6, NDUFA7, COXFA4, NDUFA5,
NDUFA2, NDUFA3, NDUFA1, NDUFA8, NDUFA9, HIBADH, COA1, COA3, MTERF3, MTERF1, MTERF4, VAMP1, VRK2, JMJD7-PLA2G4B, FBXO7, SIRT3, SIRT1, SIRT5, SIRT4, NAGS, DLAT, SELENOW, OLFM4, RAF1, APEX1,
ZNF713, LRPPRC, NNT, GCSH, HSD3B1, HSD3B2, NUDT9, DLD, NUDT1, NUDT6, OGG1, FASTKD4, AIFM2, UCP1, HADHB, HADHA, MT-ATP8, MARCHF5, HCCS, RIPOR2, NME4, NME6, CPT1A, BCS1L, SLC25A42,
FDXR, MRPL51, SYNJ2BP, MFF, TCHP, MDH2, CASP4, DEGS1, MCCC2, SLC25A3, SCO2, GLUD1, UQCRFS1, HMGCL, GCDH, DMGDH, AGMAT, PNPT1, IDH2, XAF1, TRMT61B, ZFYVE1, MRPL41, MRPL45, TSPOAP1,
BNIP1, BNIP3, GLS2, ECSIT, IMMT, SEPTIN4, TRIAP1, ALDH4A1, NR3C1, SUCLA2, CYB5R3, BBC3, CYP11B2, CYP11B1, SDHAF1, SDHAF2, MRPL58, TRAP1, TIMM23, DNM1L, HLCS, COX4I2, COX4I1, UQCRC2, UQCRC1,
TUFM, MYCBP, LYRM4, CISD2, SRC, TIMM17B, TIMM17A, BAX, BAD, PMPCA, ATP5MG, UCP2, ERBB4, NDUFS1, NDUFS2, NDUFS3, NDUFS4, NDUFS5, NDUFS6, NDUFS7, NDUFS8, MALSU1, PYCR1, COX7A1, COX7A2,
ACOT7, OAS2, RPS14, DMPK, IFIT3, CRAT, REXO2, SLC25A19, SLC25A15, SLC25A13, SLC25A12, SLC25A11, SLC25A10, STAR, COX6B2, UNG, BID, PARK7, PRKN, NDUFA10, IDH3A, RAB11FIP5, AASS, FPGS, PAK5,
NUBPL, GLYCTK, MRPL3, MRPL9, UQCC2, SGK1, ACP6, GLS, TMEM11, AIFM1, VAT1, CDK1, PRKCD, MUL1, TOMM34, ECI1, DGUOK, CYP11A1, PPP2R1A, NDUFC1, NDUFC2, CAPRIN2, ESR2, EARS2, OAT,
NDUFAB1, TIMM10, MYOC, YARS2, ATP5PB, TIMM21, GSR, GOLPH3, IDE, PCK2, MRPL36, MRPL37, MRPL34, MRPL35, MRPL32, MRPL33, BCKDHB, BCKDHA, CS, PPP1CC, PPP2CA, ERCC6L2, COX8C, COX8A, ABCB10,
TXNRD2, COASY, RNF185, CYCS, DDX3X, HADH, KGD4, MRPS33, FH, NDUFV3, NDUFV1, FASTKD5, FASTKD2, FASTKD3, FASTKD1, MCUR1, CYC1, HSPA9, CEP89, NTHL1, DAP3, DLST, SLC25A2, SLC25A1, SLC25A6,
SLC25A5, SLC25A4, VDAC3, ACSL1, ACSL4, DECR1, MCUB, MIPEP, MTFP1, TMEM126A, ASPNAT, STX17, SUOX, NDUFB11, NDUFB10, GOT2, KIFBP, HTRA2, ATP5MC1, ADPRS, RNF144B, POLG2, FKBP8, PANK2, GPX4,
FLAD1, PI4KB, ETFDH, SUCLG2, SUCLG1, SLC8B1, CAVIN1, GSDMC, MPDU1, PDK1, PSMB3, MTCH1, MTARC1, MTARC2, PDSS2, PDSS1, FBXO17, ILF3, CASQ1, RIPK1, GSTZ1, MPC2, MPC1, MMAA, MMAB,
IQCN, ADAP2, MARK2, AGPS, CYP2D6, PPA2, RMND1, BCL2L10, COX7A2L, SREK1, MTX2, LIAS, AFF4, PDPR, PDP1, PDP2, SDS, CHCHD2, CHCHD3, TXN2, AGAP2, SCO1, DCPS, TRAK2, ABCB8,
CHCHD10, AADAT, LRRK1, MRPL10, MRPL15, NFKB1, TACO1, AUH, IMMP2L, TRMU, THNSL1, FOXRED1, AGXT2, ATRX, ACOD1, GNL3L, MRPS11, ABL1, GARS1, ACO2, ACO1, PTGES2, OXSM, NOP14, ZMIZ2,
PGS1, MTRF1, MTFR1, MTFR2, PDE2A, RACK1, GLRX5, CMC4, TOMM40, SMAD1, BRD8, SPG7, NAIF1, CHMP2B, APOO, CCDC51, MRPL40, NDFIP2, NIPSNAP2, PLA2G4A, ALDH1L2, TMEM186, FOXO1, GPAM, BAG5,
KMO, MAPK10, FUNDC2, AK3, GPER1, PARL, SLC9B2, CMPK2, TIMM10B, LACTB, PKM, UQCR10, ASAH2, DHODH, HARS2, AFG3L2, NDUFAF2, NIPSNAP1, AGPAT5, GSTP1, TOMM6, TOMM7, TGM2, ASAH2B, HSD17B10,
CLN3, ACSM2A, ACSM2B, DEPP1, TRMT10C, UROS, POLG, ATP5F1EP2, NLRP5, SLC25A25, QTRT2, CCDC90B, ACAD8, ACAD9, TRAF6, HOXB9, DHRS4, FARS2, NLRX1, TOMM22, IDH3G, EMC8, GPAT2, MPP7, SURF1,
GPT2, MRPL22, MYO1C, TTC3, RRP15, BFSP1, TCAIM, MRPS34, DDX23, DDX28, TIMM8A, TIMM8B, NT5M, COQ9, COQ6, COQ2, BRI3BP, TUSC3, TRIM39-RPP21, TIMMDC1, IFI6, TMEM143, GTPBP3, AURKAIP1, NOA1,
TIMM9, ELK3, COX11, MTRES1, YKT6, TDRKH, SAMM50, BSG, SARDH, CYP1B1, TOMM70, D2HGDH, MTHFD1L, COA5, COA6, MOAP1, MTERF2, MYOM2, SFXN3, LBR, TFB1M, CRLS1, NCBP1, NOL6, NOL3,
ABCF2, ATP5MK, AIFM3, UCP3, LRRC59, MICOS10, LARS2, PHB2, AGTPBP1, MED7, RNF168, P4HA1, MRPL55, MRPL52, FDX1, SLIRP, CASP8, SRP19, GLYAT, COX20, GLUD2, MCEE, PGAM5, BTD, PLIN5,
ATP5MJ, HEATR1, ADHFE1, CLU, STING1, QARS, BMF, SQOR, SCCPDH, ALDH7A1, RAP1GDS1, CYB5R1, SOX4, TIMM22, LDHD, HIBCH, FAM32A, CISD1, MTRF1L, AKAP1, DNAJC5, TOP1MT, IMMP1L, HINT2, HINT3,
MTHFD1, ACOT2, CAPN10, COX7B, COX7C, SLC25A16, SLC25A14, COX6B1, GCAT, AGK, ARGLU1, MRPL1, HSP90AB1, UACA, SACS, STXBP1, CDK7, PRKCA, FAM162A, PI4K2A, ECI2, SSBP1, TSPO, COG8, RARS2,
HEBP2, L2HGDH, TIMM13, BPHL, NARS2, CDS2, THG1L, POLD3, BAK1, BARX2, CYB5A, PPOX, METAP1D, PPM1K, ABHD10, PTS, HIVEP1, POLR1G, FDX2, HCFC1, SMCP, FIBP, PCCB, PCCA, SIVA1,
GPX1, MRPS35, MRPS31, TAMM41, SERAC1, MYL10, HSP90AA1, HSPA4, PPP2R2B, TAFAZZIN, IARS2, USP48, VDAC2, VDAC1, ACSL5, TRIM39, ATCAY, TMLHE, PLN, TNNC1, DARS2, CPS1, BCL2A1, TDH, DDIT4,
PTPMT1, MTCH2, GHITM, ACSS3, C14orf119, SPATA19, RIPK3, SLC25A35, SLC25A34, SLC25A37, SLC25A36, SLC25A30, SLC25A33, SLC25A39, SLC25A38, MYO19, MRPS7, MRPS2, PGR, SNHG29, HIGD2A, MTX1, GLUL, ACOT13, RHBDD1,
CHCHD7, CHCHD5, ST20, GFM2, FGR, CLYBL, DNLZ, GATD3, AFG2A, MAIP1, MRPL14, MRPL16, MRPL19, SIAH3, MTUS1, SH3GLB1, NIT1, CARS2, MCCD1, HCLS1, COQ5, GDF5-AS1, VARS2, BCLAF3, DNAJC15,
BCL2L2, MTIF3, YRDC, URI1, ECH1, HOGA1, GLOD4, ETNPPL, LETM2, C2orf15, CMC1, ACSF2, IBA57, TARS2, RBFA, RSAD1, PLSCR3, PRKACA, DUSP21, SLC25A53, SLC25A52, SLC25A51, ACBD3, LETMD1, BLID,
DMAC2L, MTO1, MTOR, CIDEA, LIG1, SNN, PISD, ACSM5, ACSM4, ACSM6, SLC27A3, FADS1, PUS1, NOS1, PPL, TOMM40L, FTMT, MFN1, CHCHD2P9, DDAH2, PSEN2, KIF1B, SLC25A23, SLC25A28, SLC25A29,
MICU3, MMADHC, HIGD1A, METTL17, RNASEL, DHX32, ATAD3B, MRRF, CARD19, ECHDC2, MTHFD2L, MRM2, PRELID2, DNAJA1, MRPL24, MRPL21, DGLUCY, MTX3, CHDH, MPG, CSKMT, SLC44A1, NUDT19, PHYKPL, PRORP,
RTN4IP1, SPNS1, ECHDC3, LIPT2, BRINP3, COA4, COA7, GIMAP8, GIMAP5, SFXN4, GUF1, MRM1, NUDT8, ATPAF2, ATPAF1, CPT1C, SLC25A40, SLC25A41, SLC25A43, SLC25A44, SLC25A45, SLC25A46, SLC25A47, SLC25A48, PACS2,
MRPL54, MRPL50, MRPL53, MLXIP, EXOG, COQ8B, COQ8A, OGDHL, COQ10B, COQ10A, QTRT1, PEMT, AKAP10, JTB, APOOL, MIMS1, SDHAF3, TMEM14C, CISD3, TIMCC, PIGY, SHC1, ISCA1, ISCA2, ACOT9,
LYRM7, OAS1, GK3, TRIT1, SLC25A18, ISOC2, MRPL4, MRPL2, ENOSF1, HEMK1, HAP1, OXR1, PARS2, MSRB2, MTFMT, MRS2, PDE12, CFAP45, CDKN2A, PABPC5, CYB5B, MRPL38, NLN, HSDL1, STARD7,
PNPLA7, MRPS30, C15orf62, SH3BP5, BCO2, SCP2, RAB32, ASB9, PRELID3B, PRELID3A, ACSL3, ACSL6, TRIM31, TMEM126B, GK2, GRAMD4, FKBP4, COA8, PTPN11, PECR, TMEM160, TAP1, MACROD1, PPP3CA, PLA2G6,
PACRG, ADSL, ACACA, PLA2G2A, SPRYD4, HDDC2, KYAT3, PHYH, H6PD, ALDH3A2, DHX29, ZFHX3, YBEY, IDI1, CTSB, CTSD, LYN, SPHKAP, PLPBP, ETFRF1, OSGEPL1, YWHAE, PPIF, EPHA4, TH,
BBOX1, GFM1, HERC2, LRP5, C6orf136, HK3, LRRC10, MTCP1, MRPL17, SNCB, RMDN2, RMDN1, DSP, CERK, OCIAD2, OCIAD1, COMT, EFHD1, VWA8, NIT2, MAPK8, MAPK9, TAT, COX7B2, NIF3L1,
ATP6V1E1, HSD17B4, FASTK, NPHS1, FASN, PLGRKT, PTRH1, ATAD1, TCIRG1, NAXD, DCAF5, KRAS, TMEM65, VPS25, RARS1, DNAJC11, CYP1A1, NOX4, QDPR, TBC1D15, HSPA1L, MAT2B, FTH1, MPV17L2, HDHD5,
ATIC, NXNL1, PSAP, TXNIP, CLIC1, GLYATL2, GLYATL3, GLYATL1, FNDC1, ACOX3, ACOX1, KRT5, DACT2, DUSP26, MIX23, AS3MT, TRMT2B, CLPB, ALDH1L1, ELN, CYBB, CYBA, HSPB7, IREB2, MRM3,
ACLY, AGR2, ACSM3, GNPAT, DNAJC27, ABHD6, MAPK14, PICK1, SLC27A2, ABCA12, RAB8B, PRR5L, FITM2, ARMCX3, PEX11B, GLRX, SHMT1, OXNAD1, KCNJ11, COMTD1, CHAT, SLC8A3, ZBED8, SPTLC2, ABCD1,
ABCD3, ABCD2, DGAT2, DCAKD, PIF1, SDSL, ANXA1, RPL35A, BRAF, MMACHC, GPRC5C, CLN8, TXN, GTPBP10, DDAH1, RPUSD4, GPD1, NEFH, DBI, PRDX4, PRDX1, RDH13, EYA2, RHOA, DHRS1,
TPO, CYP17A1, PRSS23, SECISBP2, EMC2, SERHL2, PLA2G15, BOLA1, LYPLA1, GMPPB, TPP1, CCDC136, ASS1, SPR, GRN, DPYSL2, NPTX1, TSHZ3, CTPS2, MPO, GRPEL2, ADH5, BCAT1, PSTK, NDUFAF8,
NT5C, SLC35B3, TUSC2, NUDT13, DRG2, GTPBP8, PHYHIPL, UQCC5, PAM16, RAB24, COX16, COX17, PERP, SLC3A1, VARS1, RDH14, TDRD7, SNPH, SARS1, GCKR, CA5BP1, CAT, ARSB, VAMP8, WASF1,
YWHAZ, SFXN5, SFXN2, SFXN1, CCT7, CROT, NEU4, SLC30A6, APEX2, FDPS, ARMC1, NT5DC3, PPTC7, NUDT2, SLC16A1, KCNJ8, LUC7L2, EHHADH, NME1, NME3, PTGR3, CABS1, MRPL57, IQCE, EEFSEC,
GBF1, ERN1, MDH1, CASP2, CASP9, AKT1, TOMM20L, SOX10, ZDHHC8, RAB1B, NAXE, TMTC1, PON2, RIDA, PPARGC1B, CYP2E1, ADO, RFK, ADCK5, ADCK2, ADCK1, IDH1, HTT, MPST, MUTYH,
ATP6V1A, CYB5R2, SDHAF4, DNM3, CRYAB, MICOS13, LDHA, LDHB, GJA1, LYRM2, LYRM1, MIR1273D, HDHD3, CRY1, CRYM, AKAP8, DNAJC4, PMPCB, ME1, HAAO, CLTC, PTEN, LIPF, RILP, ACOT8,
NARS1, PEX5, RNASEH1, SLC25A17, RAB11A, RAB11B, BIK, AP2M1, FYN, CKB, ANXA10, CERT1, CIAPIN1, UQCC1, CTU1, LACTB2, PRKCE, SNCA, RANBP2, SLC9A1, TRMT5, HEBP1, DUS2, MARS1, DTYMK,
TATDN3, GSTK1, FMC1, POR, PPM1E, HSDL2, ABHD11, LAP3, STARD3, ARMC10, COXFA4L3, OXLD1, RAI14, TIMM23B, TXNRD1, HSH2D, AFG1L, ALDH9A1, ABCA8, ABCA9, ARAF, RAB35, RAB3D, HSPA2, UXS1,
DMAC2, GCK, VASN, ACYP2, DNAJC30, CNP, GM2A, SND1, RPL10A, ALDOC
